# Fibroblast Aorta Mouse

Organism: Mus musculus
Source: Enrichr library CellMarker 2024
Set type: marker genes of a cell type
Resource: http://bio-bigdata.hrbmu.edu.cn/CellMarker/

Genes (9):
Mmp2, Lum, S100a4, Serpinh1, Pdgfra, Pdgfa, Pi16, Col1a1, Col1a2
